Organism: Homo sapiens
Source: Enrichr library UK Biobank GWAS v1
Set type: genes mapped to variants associated with a trait
Resource: https://www.ukbiobank.ac.uk/tag/gwas/

Genes (36):
- EDNRA (endothelin receptor type A)
- LDLR (low density lipoprotein receptor)
- PLPP3 (phospholipid phosphatase 3)
- PDGFD (platelet derived growth factor D)
- FURIN (furin, paired basic amino acid cleaving enzyme)
- MIA3 (MIA SH3 domain ER export factor 3)
- ARHGEF26 (Rho guanine nucleotide exchange factor 26)
- LPA (lipoprotein(a))
- APOE (apolipoprotein E)
- PEPD (peptidase D)
- PCSK9 (proprotein convertase subtilisin/kexin type 9)
- AGPAT4 (1-acylglycerol-3-phosphate O-acyltransferase 4)
- HTRA1 (HtrA serine peptidase 1)
- CDH13 (cadherin 13)
- TTC29 (tetratricopeptide repeat domain 29)
- MAT2A (methionine adenosyltransferase 2A)
- SH2B3 (SH2B adaptor protein 3)
- TTC32 (tetratricopeptide repeat domain 32)
- FGD6 (FYVE, RhoGEF and PH domain containing 6)
- TRIB1 (tribbles pseudokinase 1)
- PHOSPHO1 (phosphoethanolamine/phosphocholine phosphatase 1)
- TMEM170A (transmembrane protein 170A)
- UNC5C (unc-5 netrin receptor C)
- HDAC9 (histone deacetylase 9)
- PHACTR1 (phosphatase and actin regulator 1)
- GRB14 (growth factor receptor bound protein 14)
- ADAMTS7 (ADAM metallopeptidase with thrombospondin type 1 motif 7)
- IGF2R (insulin like growth factor 2 receptor)
- FHL1 (four and a half LIM domains 1)
- COL4A1 (collagen type IV alpha 1 chain)
- TCF21 (transcription factor 21)
- NBEAL1 (neurobeachin like 1)
- CELSR2 (cadherin EGF LAG seven-pass G-type receptor 2)
- CDKN2B (cyclin dependent kinase inhibitor 2B)
- MRPS6 (mitochondrial ribosomal protein S6)
- PSRC1 (proline and serine rich coiled-coil 1)

Set: Coronary atherosclerosis I9 CORATHER
